GO term: negative regulation of platelet-derived growth factor receptor-alpha signaling pathway
Species: Danio rerio
Database: Gene Ontology annotations
Description: Any process that stops, prevents or reduces the frequency, rate or extent of platelet-derived growth factor receptor-alpha signaling pathway.
Identifier: GO:2000584
Synonyms: negative regulation of alphaPDGF receptor signaling pathway; negative regulation of PDGF receptor-alpha signaling pathway; negative regulation of platelet-derived growth factor receptor-alpha signalling pathway
Parent terms: is a negative regulation of platelet-derived growth factor receptor signaling pathway; is a regulation of platelet-derived growth factor receptor-alpha signaling pathway
Regulates: negatively regulates platelet-derived growth factor receptor-alpha signaling pathway
Aspect: biological process
Evidence codes: ISS sequence or structural similarity

Genes annotated directly (1):
- phf14 (PHD finger protein 14): involved in, ISS
